medium chain acyl-CoA dehydrogenase deficiency
Xenopus laevis, Alliance of Genome Resources disease annotations

A lipid metabolism disorder that is characterized by a deficiency of the enzyme medium chain acyl-CoA dehydrogenase that results in the inability to convert medium chain fatty acids to energy, particularly during fasting.

Identifier: DOID:0080153
Synonyms: ACADMD; ACADM deficiency; Carnitine Deficiency Secondary To Medium-Chain Acyl-Coa Dehydrogenase Deficiency; deficiency of medium-chain acyl-coa dehydrogenase; MCAD; MCAD deficiency
Parent terms: is a lipid metabolism disorder
Evidence codes: IEA electronic annotation

Associated genes (2):
- acadm.L (acyl-CoA dehydrogenase medium chain L homeolog): implicated via orthology, IEA based on ACADM (Hsa)
- acadm.S (acyl-CoA dehydrogenase medium chain S homeolog): implicated via orthology, IEA based on ACADM (Hsa)
